Set: SZ in subgenual cingulate cortex
Species: Homo sapiens
Database: Harmonizome dataset Allen Brain Atlas Prenatal Human Brain Tissue Gene Expression Profiles
Set type: tissue
Association: gene-tissue associations by differential expression of gene across tissues
Measurement: gene expression by microarray

High expression (1200):
ALX4, ABHD16A, MYT1, ARSD, CCL19, PICSAR, EPHB6, NEUROG1, SPEM1, GRK2, CPNE1, EIF3IP1, SIGLEC17P, MAP3K4, ABTB1, PDE9A, DDAH2, NOC2L, GABARAP, PSMG2, NYNRIN, TMEM94, POLR2C, MIER3, SEC23B,
CFAP410, ASCC2, SGF29, KCNE1, PHC2, SYNGR1, SPRYD4, NSMCE1, PRKX, LOC81691, MCRS1, HDAC8, WDR75, CLCN2, WASH7P, SDR39U1, SLC6A3, ARHGEF10L, BPHL, DUS3L, RNF144A, ELOF1, COPZ1, LEMD1, UBE2E3,
PCDHB2, DNAJC4, RGS21, KLHL17, DEFB119, R3HCC1L, PRPF38A, UBE2L6, ACE2, OXLD1, LOC729859, PRKY, ERCC1, SERINC2, UIMC1, THOC5, UNC13B, CECR2, SCRN2, AKAIN1, MKRN3, ALOXE3, STK17A, RFNG, GPR152,
DRG2, HDAC3, PIM1, FYN, ARHGEF2, MPV17, FBXW8, DCT, LINC00029, NOP14, ADAMTS7, ZSCAN9, PPP4R1, LOC729088, EIF1AD, TBL2, SPRING1, TBL3, NXN, DPYSL4, AKR1C6P, PRDX1, FAAH2, PRMT1, RASGEF1B,
CBLL2, HM13, FRG1BP, CHGA, C18orf15, HMCES, SRSF9, FBXL6, IL20RB, THTPA, ATF1, EIF2AK1, ATG13, ZNF671, HELZ2, KLHDC8A, KCNQ3, MVB12A, HSPA6, ARHGEF19, MLST8, CCER2, ITPRID1, WDR18, UPF3A,
ALG2, TBX21, OR10W1, ADAM6, NRM, MAF1, FBLN1, STAP2, AKT1, LINC00615, ZBTB9, RBM4B, PIM3, CTSD, KCNN1, PPP1R27, SHB, BRD9, TTI1, COXFA4L2, RHCG, TG, LOC643438, ACTC1, ASB18,
CKM, ZNF286A, SNF8, RPL32P3, H4C16, ACER2, ZFAND3, TCP10L, CAPNS2, YIPF3, RGL2, LOC286359, NUP93, LTO1, OR1D2, TMEM31, CIRBP, POTEM, PDE1C, CIITA, SAMM50, VRK3, MED27, YJU2, HUNK,
OR8H2, LINC01559, CMTR1, PRKCSH, ACTG1P4, PCBP2, ZNF606, CXXC1, ETHE1, CSTF2, SERPING1, AATF, SETD7, LYPD3, NTMT1, SMPD4, PTX3, UBE2S, CORO2B, ST13P4, PRSS33, KRTAP26-1, CRSP8P, CSNK2B, AP1B1,
C6orf89, EIF3G, CERK, DEDD, PLEKHO1, OTULIN, ZNF777, DVL3, CASP2, EIF3F, PAGR1, ZFPL1, SIK2, HNRNPA1P60, GALNT12, GJB3, SLC66A1, CPSF1, PCBP4, GLIDR, ZNF827, TRPT1, FBXW4P1, CASTOR3P, RCOR2,
LINC00239, CREB3L4, LZTS2, TBC1D5, NONO, CCDC93, ARAF, CAB39L, ZNF408, WFDC13, GPS2, HNRNPU, DUSP14, PHF21B, C14orf93, ZNF627, AAAS, NARF, CYP27A1, UBL7, FARS2, AP4M1, RAMP2, STYXL1, PDCD4-AS1,
HPCAL1, CD72, GTPBP6, PYM1, IP6K2, PPP2R1B, SNCAIP, KRTAP3-3, XRCC1, SHKBP1, KBTBD2, GNRHR2, FUS, BRPF3, UBXN1, OR1C1, OR52E2, PCDHGA5, G6PC1, PPP1R18, NHLH1, FGF22, SHARPIN, PNPLA1, ILKAP,
CDIPT, STC2, DNMT3B, NNAT, CLMP, GNAI2, FXR2, BAGE4, LINC00526, FKBP8, SLC37A4, HORMAD2, H2AB2, INTS4, CCL21, DUSP4, GLCE, TMUB2, MEIS3, SNIP1, HYI, DUSP15, OR7G3, LDLRAD4, C7orf33,
ITPR2, FCRL2, UCKL1, CAPNS1, ZNF804A, NR1H2, SIGLEC15, SH3RF3, HNRNPA1P12, TRAFD1, COQ8B, ATXN7L2, POLG, RCC2, PMF1, DCUN1D3, IDH2, ZNF207, PCDHB7, RSU1, SSX2B, ANAPC15, NIBAN2, LYRM4, BCKDHA,
INPP5K, RPS6KB2, NEU2, RAD52, PAIP2B, TAAR6, CYBC1, TFPT, SEPTIN9, MEX3A, KRTAP12-2, LY6G6D, LPCAT3, FAM182A, DCAF7, CNNM3, PEMT, HMGB3P27, NUBP1, MXD4, TRIM43, CTDSP2, PIN4, HINT2, ZNF490,
LOC100131582, USE1, SOX11, GSTA4, STAMBP, MRPL9, DEPDC5, NUDT1, PRR11, JUND, PPP1CA, SORBS2, VSIG10L, ZNF528, HOMER3, HEMK1, EIF3I, RNF114, NXNL2, FHDC1, RBM8A, PPIH, SNRPA, ARAP1, INPP5B,
PAF1, AP3M1, HNRNPA0, BCL9L, BCL7B, PC, GTF3C5, DMAC2, SRP68, DHPS, COQ5, TRIM28, GTF2IP1, REPIN1, ADRA2C, IDUA, HIGD2A, H3C15, PKIG, BAALC-AS2, ATPAF1, ING4, ATP8B2, SLC43A3, RAD17,
PRELID3B, C3orf22, POLDIP3, LOC391334, NAT9, ZHX3, KDM1A, EWSR1, AVPR2, CENPV, GPR39, BACC1, HADH, PTK7, HADHA, ERCC2, LOC100130331, TCP10L3, HES6, SNRNP70, FCRL3, COMMD1, PSMB7, ACKR2, CIAO2B,
RPL13AP3, NOSIP, NAA40, NR4A1, SSTR5, PAM, HYAL2, KCNQ1DN, CAPN6, KEAP1, UBE2G2, LOC390282, ILF2, FIZ1, STOML2, HMGB3P24, CPXM1, KXD1, OR51G2, SNORD22, ARSH, CGAS, OR6W1P, FOXN3-AS2, SNRPC,
RTCB, SLC25A5P1, ZNF662, DNAJB6, LOC388849, RNF5P1, LOC728673, PELI1, AKR1B1, CFAP298, H1-10, ZNF174, ZNF709, OR2H2, BAX, MTERF4, RPL13AP17, SARS2, LDB1, ATG4D, NME8, POLR3D, KRTAP3-2, ZSCAN25, PYROXD2,
GPR108, ACTBL2, IMPDH2, TYSND1, MEPCE, SPG7, GTF2IRD2P1, VPS45, DPP9, JRK, PRDX2, ZNF232, PPT2, WBP1, TBX1, SLC35H1, HNRNPA1P33, CRLF3, NANOGNB, SYP, ADPRS, ZSCAN32, SLC16A13, RNF214, SNRPB,
UMPS, VPREB1, EFNB1, TMEM40, LOC79160, RNF5, SLC25A1, ZBTB7C, PPP4C, YPEL4, LRRC75B, GABRR3, SYNRG, SLC66A2, PCDHB5, HMGB3P6, MNX1-AS1, VPS72, GSTZ1, DVL2, CHD4, PLXNB2, MDH2, SERTAD2, PSMD4,
HIGD2B, MTRR, QARS, LYPD6, CEP83-DT, CCDC22, PPP2R3B, RNF44, SMARCD1, GPRC5B, EEF2, SMARCE1, UQCRC1, HIF1AN, OR2J2, PRSS27, TRMT112P6, ATPAF2, RBM23, ZBTB48, KAT8, LINC01558, SMARCB1, PPP2R2B, ST8SIA4,
ASCL1, CUEDC2, TIMM10, HNRNPA1P35, KRTAP13-4, STK38, SORBS3, NEUROD1, AACS, KCNAB2, PNKD, TMEM86A, LOC643441, SCGN, DMAP1, ERCC3, CEMIP, METTL22, IL17RD, IDH3B, E2F4, TRIM36, ZNF473, OR1A1, INSM1,
TXN2, CHMP1B, FKBP4, CSNK1E, KYAT1, DYNLRB1, CTRB2, PHB1, IP6K1, FBXO42, USP17L25, OR51A7, GCC1, AS3MT, ADSL, GADD45A, DTD1, INTS8, GRXCR2, ZNF350, SSNA1, TRMO, ZNF32, SSTR2, SH3BP1,
HCCS, LOC646517, TEX101, MSI1, NELFCD, ZNF423, SLC22A11, RALY, CYTH2, GSTCD, ACKR4, SARS1, SF3B5, ZNF610, MIR99AHG, RNF166, APOO, USP39, HNRNPM, UNC5D, SNX22, AP5Z1, MMP19, MPDU1, ALOX15,
TFDP2, VANGL2, ATG10, MACROH2A2, MT1F, ISYNA1, GANC, NOP9, ZNF121, NRG4, SVIL, LINC01599, NEUROD4, PCCA, BCL7C, HCP5B, MUTYH, SPG21, POLR2J, PLK3, CREBBP, CA14, DEPTOR, SGCB, AKR1B10P1,
NAA60, SEMA5B, ZNF668, BORCS8, SLC36A2, ERGIC3, RNF32-DT, RBM4, LY6G6E, PLEKHA8, LSM2, UBE2R2, IGLON5, MRPS18A, UBE2I, UROD, POTEKP, FREY1, GPN1, MINDY1, COPA, ELOVL1, SAXO4, HIRIP3, CAPZB,
MED30, CUX1, GFOD3P, NOP53, TMEM161A, UBL4A, MSRB2, LTA4H, PRR14, CD2BP2, PHB2, RTL8A, FLJ12825, TRABD2A, CLP1, RUVBL2, AP3S2, RAB5C, HNRNPA1, LOC493754, PCNX1, FUNDC1, CCDC167, PIH1D1, FBH1,
HRK, UBIAD1, RADIL, LRRC3B, DUS2, CYP2B7P, MTMR14, SELENON, ZNF446, ROM1, COQ4, DCHS1, RRP1B, APEX1, CRADD, PSMD8, H3C13, HMGB3P1, LOC643630, DENND6B, RXRB, SERPINB8, LOC145783, EYS, SPRR2A,
TRPC4AP, PCDHB15, LAS1L, SCML2, LOC100130285, NDP, KCNK15, OR2A1, CFAP20, HOXA6, EMC4, DAZAP2, IGFBPL1, AUP1, APBA3, CCDC141, WRAP73, INO80C, DHRS12, LUZP4, EMX1, METTL25B, ZNF491, OR8B8, DDX39B,
RNASEH2C, TBC1D20, LRRC27, DNTTIP1, FAF1, DMC1, PSMB2, SNX12, SNRPCP2, GRAMD1A, MOGAT3, TTI2, PSME1, AKR7A3, OAZ2, CSRP1, BABAM1, OR7E91P, NDUFS7, SMG8, AGFG2, ZFR2, MGC16142, LPAR2, SPHK1,
BUD13, LY6S-AS1, FAM3A, PPP1R17, COG8, NEMP2, VPS39, DCTN5, C12orf56, MTARC1, SOCS1, MAPK8IP3, PNN, PGPEP1, IER5, CNIH2, LOC389842, PNRC1, HAPLN1, OTUB1, IL17REL, USP30, PDLIM4, SCNM1, CYB5R1,
FAM221B, AP5M1, DDX39A, SMAD4, RARRES2, CDK5RAP2, CCN4, BYSL, SSRP1, PIGH, PLA2G6, TUBBP6, RTF2, PAN2, IRF7, PLN, METTL3, PRPF19, DNAJC5B, OR8H3, TDP1, STATH, LOC441722, H2AB1, LOC131055,
MRM2, LENG8, AIP, HNRNPAB, SH3RF3-AS1, ZSCAN22, MPHOSPH9, CCNJ, ALX1, CD300LF, BSDC1, SPAM1, MSRB1, RHPN1-AS1, SUPT20H, ZKSCAN5, TRIM41, AKNAD1, POLR3C, ZNF274, FAM177B, EPS8L3, DPH7, LRP8, LINC01521,
SETD5, CORO1B, PRKD2, BSG, AQP3, CDC37, CRNKL1, OPRD1, SEPHS1P4, HMG20B, FLJ13224, LINC02210, ZNF688, CDK5RAP1, FOXN1, SYTL3, ZBTB39, LIG1, CCNB1IP1, CNFN, UTP11, NASP, PIN1P1, HMGB3P22, RND3,
TMEM39B, MIEF1, TOP3A, SLX1A, KPTN, TKTL1, MRAP, CDK16, DERL3, PEF1, LOC390705, LOC100131943, SRRT, VARS1, DHX16, B4GALT7, CDK5RAP3, DHDDS, BRMS1, ZSCAN2, GPSM1, KRTAP10-11, DHX9, LOC100418883, PSMC3,
EXOSC5, FCGBP, LOC727803, ZNF48, EIF4E2, CIAPIN1, RNF25, WDR6, HCFC1, PROK1, AHSG, TPRXL, DHX8, OR13C4, EPB41L4A-AS2, DET1, RBL1, B9D2, FOLH1, RBM17, GNB1, RPL3L, DBN1, CTBP1-DT, RPL30,
EEF1AKMT3, RUSF1, SLC14A2, COQ9, MARCKSL1, ELP2, OR10J5, C15orf40, MTG1, GID8, PIGU, PMPCA, HNRNPKP3, WDCP, TP53INP1, POLR2H, USH1C, UNC5CL, BOLA2, MYBL2, JTB, SLC22A10, SPART-AS1, RAB4A, WDTC1,
HDLBP, ACTB, KRT3, SEC24C, PRR5L, SH3GL1, IDNK, KIAA1755, INSIG2, PLXNA2, ERAL1, PHF7, ZNF442, PPP3R2, CASC3, DBNL, C2orf68, EIF1P3, DDX56, IFT140, LUC7L2, ZNF426, TRAF6, MED8, SERGEF,
TACR1, PABPN1, MAN1C1, CHTOP, DNAJC18, ZSCAN29, CRHR1, GNAQ, KDM5D, CATIP, OR51I2, MRPL23, TUBGCP2, ZNF844, SCYL1, HSD17B10, SMIM20, TDRD6, DCP1B, CYP20A1, FNTB, MED12, UNC50, IGDCC3, FNDC11,
NUB1, RIC1, PCDHB13, WDR20, CHMP7, CTDNEP1, MYOT, GRHL1, ELOA, RCOR3, NIT1, SKIC2, CBX8, ACTRT2, TRAIP, ZNF775, SUPV3L1, CYP11A1, TREX1, AURKB, OR2M3, OGG1, SRSF5, PPIAP26, WHRN,
VTA1, DAPL1, LOC100129104, POM121L1P, BCL2L11, SLC25A5, KIF22, C3orf85, NELFE, PGAP3, KCTD19, EIF4EBP2, FAM32A, NAB2, CPSF4, MFAP1, OXA1L, LOC284825, LOC100132644, MAPRE2, MTNAP1, BANP, EEF1DP3, CLCA1, MIF4GD,
AAMP, CHKB, NOC4L, FOLH1B, APOA4, CHIA, GAR1, LHX2, COQ8A, ATAT1, EEFSEC, BLTP3B, LOC100133131, ZNF321P, ACTMAP, PCDHGA7, METTL13, CNR1, PLS1, GHRH, SLC35B4, DISP3, RHOXF2, DCAF8, KCNJ15,
SAMD4B, PRMT5, DHX35, ALPK2, CDK2AP2, SPRED2, PSMB11, APBA2, TTYH3, CNOT1, CBLB, TAF12, C19orf53, ATAD3A, PRG3, AKR7L, RNFT2, FANCF, TIFA, ZNF763, TEX19, FEN1, H2AC8, SNAP29, DDRGK1,
QSER1, CDV3, COA4, CEP41, TMEM196, SLC29A4, CARHSP1, ACLY, TPGS2, AQP5, FBXO7, DCC, MEX3B, PRPF31, STX10, ZNF835, NXF1, HNRNPA1L2, MCM9, JMJD6, NFATC3, RNPEP, PGAP1, OR10C1, CYB5R5,
KRTAP10-6, MELTF, ANKRD44, FOXP4, SNX17, LOC149351, XPOT, RBP1, ST13P18, LOC730183, GPC2, APEH, SLC6A10PB, TTC36, TMEM256, ZKSCAN7, CSRNP1, THOC2, TUBA1C, WBP2, METTL27, NKX2-3, GGT7, DHX38, ASB15,
EZR, SNX1, IGLL1, ST7-AS1, GCDH, KANSL3, IRAK1, OR3A1, RAB9A, CDC34, EPHX3, NSUN3, BEST2, PABIR2, NME6, H1-0, IVD, UBALD2, TPRA1, SLC35B2, TRIM45, TERT, CSTB, FAM221A, DUSP11,
ALDH7A1, ZNF317, XPO6, LOC727799, RPS3, C17orf107, FBXW4, NUDT5, PHF13, SLC6A16, ST6GALNAC4, KLHDC4, CREB1, DDX11L2, HYPK, USP19, ING1, A4GNT, GUCY1B2, CIMIP1, SLC25A26, BTF3P11, GJA9, TLE3, EN2

Low expression (404):
GALNT3, LNX2, PDGFA, NEBL, NR2F1, SLC5A12, ENDOD1, PLD6, LGI2, CLDN22, NECAB1, CDKL2, KCNA4, CD226, IGFBP3, CFD, SPESP1, FRAS1, SLC2A13, TDRD7, TPTE2P3, AMIGO2, DUSP22, PPFIBP1, CCDC6,
NRG3, KLHDC1, RIMKLA, CSMD3, PLK5, PCSK5, ACP5, TPD52L1, TPO, EFR3A, CERT1, DNAJB14, NR2F1-AS1, RGPD4, LINC00442, TRIM14, TMEM64, ACTR3C, EPS8L2, CAMTA2, NKAPL, TNFAIP2, ING2, CABS1, DPY19L2P2,
ARHGEF33, CCDC80, LOC644189, MYH4, NELL1, GABRG1, GRM1, ARL6IP5, SCN4B, GRM7, BICC1, CHMP2B, MYH8, F8, GNPNAT1, FAM151A, IL13RA2, WHAMMP3, NAP1L6P, B3GNT3, NUCB2, DSG2, DPY19L2P3, GTF2A1, ATF7IP2,
AP3S1, NCEH1, REEP5, UBL3, PRKAA2, GABRR1, CPEB1, CSGALNACT1, LYPLAL1, PSTPIP2, HEY1, NEO1, CALM2, DDI2, STOML3, FBXO6, H1-6, PARD6B, NORAD, CADM1, MCF2, FGF18, CDK14, EIF2AK2, N4BP3,
SKAP2, SPOCK3, SSB, GRIA4, MUM1, ARMCX2, DAAM1, NAV3, TENT5A, CCDC198, TNFRSF10B, PPCS, ANKRD31, TAX1BP1, UBE2A, UGP2, TMEM170B, SCFD1, ARB2A, PDE3A, DGKI, PAX8, DTWD2, MDGA2, LRIF1,
DIPK1A, AGL, NAV2, JAKMIP3, GRK5, RGS7BP, INPP5J, SYNPO2, CNTN6, CDX4, BCL3, LEUTX, PRLHR, CP, SAMD5, GLRA3, BRMS1L, AMD1, MBNL2, CCDC170, NR2F2, ATR, SEC24D, TMC7, ACOT4,
SLC30A10, ACBD5, RUFY4, SLC35E3, ZDBF2, GCC2, PIGZ, VDR, TMPRSS15, CD244, FBXL17, DIMT1, CLDND2, NR0B2, LOC644662, LOC338667, PNMA2, ACSL5, C1orf198, TMEM38A, CRISP1, RNF215, RAB10, C7orf57, LPP,
TMEM232, FOXD2, ANKRD20A3P, PEG3, MAMLD1, PYGO1, WHAMM, TRAF1, MYL7, PRICKLE2, ABHD5, FGF7, DMXL1, ATP6AP2, KCNMA1, DDHD1, SEPTIN7, HSPH1, MYRIP, IQSEC1, CLLU1-AS1, KRT16P2, VNN1, TNNC2, IGFBP5,
TRIM64EP, AGT, ESRRG, PEDS1, TRIQK, PAX8-AS1, MYBPC2, NDUFB1, FAM227B, ANKRD20A13P, ALCAM, POU2AF3, INSYN2A, SIPA1L3, EPHA1, OSBPL6, PRKCI, MIA3, ECHDC1, PMEL, GJA1, GREB1L, REV3L, ZBTB21, SYDE2,
GRID1, CAMTA1, CLDN1, COX6C, CNTNAP3, RANBP17, P4HA2, KRT24, DIS3L, GATA6, LRP2, GCHFR, SCN9A, USP9Y, XK, NOVA2, C12orf75, ABCA5, PMS2P9, ANKRD36BP1, WWP1, GABRA2, CANX, SERPINB9P1, KRTCAP3,
OR6C75, FAM169A, WDR17, TCEAL1, OSGIN2, TLN2, SMARCA2, RUNX2, ZNF512B, DNAJC3-DT, LMBRD1, PIP4P2, CD3G, BEX3, GP1BA, PLEKHH2, EPB41L4B, SLC10A1, USP53, EGFL6, FAM161A, HPX, MITF, PTPN3, BMPR2,
RPH3A, ABCA9, ATP5MK, ARHGEF17, NRBF2, LEKR1, TCEAL8, CABP1, UNC93B5, PAX3, LRATD2, GNAT1, NR3C1, CATSPERT, BIN1, TRIM52, PMCHL2, AARD, SOX30, MKX, SLC35E4, VAPA, AK7, OR5K4, SLITRK2,
APOBEC3H, PTPDC1, ITSN2, LRRTM4, LRP1B, CDC50A, ZNF433, BCAR4, NXPE1, PTPRH, BHMT2, GHR, RCAN3, HSPA9, SNTN, LINC02716, CRNN, BMP2, CCDC178, SCML4, GABRB1, CAPRIN2, SDR42E1, DIRAS3, LHFPL2,
ZFR, PSMG1, IL24, PLEKHG7, TGM6, KLHL15, DLGAP2, ATP5IF1, KCNK10, RAP1B, ZCWPW2, DPYSL2, BNIP3L, LPAR1, HSPB9, CLTC, WWC2, LCTL, PRRC2C, PHLPP2, RRAGC, CHSY1, MYBPHL, MBLAC2, SNX21,
FBXO34, CNRIP1, MGC45800, TUBB1, TNFSF12, CATSPERQ, SLFN12L, ALOX12P2, FGF10, DPY19L2, SLC22A4, RAPGEF4, POLR1F, PIGY, RASL10A, ADAMTS9, KCNC4, HACD2, AGTPBP1, EEIG2, APC, PLA2R1, SMTNL2, POSTN, SPAG4,
PI16, HOGA1, P2RY6, STEAP1, LOXHD1, RBM24, C3orf70, KDM7A-DT, ZNF556, PCDH11Y, AKAP11, LBP, MICU2, CCDC85A, SMG1P1, XDH, DOCK9, STRAP, CHORDC1, DNAI2, CDRT15P3, SLC8A1, HCCAT5, ERICH5, PLXNC1,
ZCRB1, CLDN12, ZNF365, RPRM
